microRNA set: negative regulation of cGMP-mediated signaling (GO:0010754)
Species: Homo sapiens
Database: miEAA, GO Annotations indirect mature

microRNAs (131):
- hsa-let-7a-5p
- hsa-let-7b-5p
- hsa-let-7c-5p
- hsa-let-7d-3p
- hsa-let-7d-5p
- hsa-let-7e-5p
- hsa-let-7f-5p
- hsa-let-7g-5p
- hsa-let-7i-5p
- hsa-miR-1-3p
- hsa-miR-1205
- hsa-miR-1225-3p
- hsa-miR-1233-3p
- hsa-miR-1252-3p
- hsa-miR-125a-3p
- hsa-miR-1287-3p
- hsa-miR-132-3p
- hsa-miR-1321
- hsa-miR-155-5p
- hsa-miR-17-5p
- hsa-miR-182-5p
- hsa-miR-1827
- hsa-miR-190a-3p
- hsa-miR-1910-3p
- hsa-miR-192-5p
- hsa-miR-198
- hsa-miR-199a-5p
- hsa-miR-199b-5p
- hsa-miR-19a-3p
- hsa-miR-19b-3p
- hsa-miR-202-3p
- hsa-miR-20a-5p
- hsa-miR-211-3p
- hsa-miR-223-5p
- hsa-miR-24-3p
- hsa-miR-2467-3p
- hsa-miR-26b-5p
- hsa-miR-27b-3p
- hsa-miR-297
- hsa-miR-3065-5p
- hsa-miR-30a-3p
- hsa-miR-30a-5p
- hsa-miR-30d-3p
- hsa-miR-30e-3p
- hsa-miR-3121-3p
- hsa-miR-3149
- hsa-miR-3157-5p
- hsa-miR-3163
- hsa-miR-320c
- hsa-miR-323a-5p
- hsa-miR-335-3p
- hsa-miR-335-5p
- hsa-miR-33a-3p
- hsa-miR-3529-3p
- hsa-miR-3609
- hsa-miR-3612
- hsa-miR-3619-3p
- hsa-miR-3665
- hsa-miR-377-5p
- hsa-miR-379-3p
- hsa-miR-380-3p
- hsa-miR-383-3p
- hsa-miR-3910
- hsa-miR-410-3p
- hsa-miR-411-3p
- hsa-miR-4257
- hsa-miR-4270
- hsa-miR-4276
- hsa-miR-4284
- hsa-miR-4302
- hsa-miR-433-5p
- hsa-miR-4418
- hsa-miR-4433a-3p
- hsa-miR-4441
- hsa-miR-4450
- hsa-miR-4458
- hsa-miR-4495
- hsa-miR-4500
- hsa-miR-4528
- hsa-miR-4537
- hsa-miR-455-3p
- hsa-miR-4637
- hsa-miR-4655-5p
- hsa-miR-4690-3p
- hsa-miR-4691-3p
- hsa-miR-4739
- hsa-miR-4756-5p
- hsa-miR-4786-5p
- hsa-miR-487b-3p
- hsa-miR-491-5p
- hsa-miR-5003-5p
- hsa-miR-5011-5p
- hsa-miR-509-3-5p
- hsa-miR-509-5p
- hsa-miR-511-3p
- hsa-miR-548c-3p
- hsa-miR-5579-5p
- hsa-miR-567
- hsa-miR-5680
- hsa-miR-5681b
- hsa-miR-5685
- hsa-miR-6086
- hsa-miR-648
- hsa-miR-6499-3p
- hsa-miR-650
- hsa-miR-6511a-5p
- hsa-miR-6516-5p
- hsa-miR-657
- hsa-miR-665
- hsa-miR-6733-3p
- hsa-miR-675-3p
- hsa-miR-6754-5p
- hsa-miR-6756-5p
- hsa-miR-6766-5p
- hsa-miR-6777-5p
- hsa-miR-6807-5p
- hsa-miR-6825-5p
- hsa-miR-6840-3p
- hsa-miR-6857-5p
- hsa-miR-6867-5p
- hsa-miR-6889-5p
- hsa-miR-7-1-3p
- hsa-miR-7-2-3p
- hsa-miR-7151-5p
- hsa-miR-766-5p
- hsa-miR-7977
- hsa-miR-8084
- hsa-miR-876-3p
- hsa-miR-92a-2-5p
- hsa-miR-92a-3p
- hsa-miR-98-5p
